microRNA set: B-1 B cell homeostasis (GO:0001922)
Species: Homo sapiens
Database: miEAA, GO Annotations indirect mature

microRNAs (68):
hsa-let-7a-5p, hsa-let-7e-5p, hsa-miR-125a-5p, hsa-miR-125b-5p, hsa-miR-130a-5p, hsa-miR-141-5p, hsa-miR-18a-5p, hsa-miR-19a-3p, hsa-miR-19a-5p, hsa-miR-19b-3p, hsa-miR-21-5p, hsa-miR-2278, hsa-miR-23a-3p, hsa-miR-23b-3p, hsa-miR-23c, hsa-miR-24-3p, hsa-miR-26b-5p, hsa-miR-29a-3p, hsa-miR-29b-3p, hsa-miR-3185, hsa-miR-335-3p, hsa-miR-3616-5p, hsa-miR-3658, hsa-miR-3679-3p, hsa-miR-3688-3p,
hsa-miR-374a-5p, hsa-miR-412-3p, hsa-miR-4635, hsa-miR-4659a-3p, hsa-miR-4659b-3p, hsa-miR-4667-3p, hsa-miR-4670-3p, hsa-miR-4709-3p, hsa-miR-4729, hsa-miR-4777-5p, hsa-miR-505-3p, hsa-miR-5093, hsa-miR-518d-5p, hsa-miR-518e-5p, hsa-miR-518f-5p, hsa-miR-519a-5p, hsa-miR-519b-5p, hsa-miR-519c-5p, hsa-miR-520c-5p, hsa-miR-520g-5p, hsa-miR-522-5p, hsa-miR-523-5p, hsa-miR-526a-5p, hsa-miR-548ae-3p, hsa-miR-548ah-3p,
hsa-miR-548aj-3p, hsa-miR-548am-3p, hsa-miR-548aq-3p, hsa-miR-548j-3p, hsa-miR-548x-3p, hsa-miR-5582-3p, hsa-miR-5692a, hsa-miR-5700, hsa-miR-573, hsa-miR-580-5p, hsa-miR-586, hsa-miR-6507-5p, hsa-miR-6754-3p, hsa-miR-6795-3p, hsa-miR-6826-3p, hsa-miR-6837-3p, hsa-miR-6875-3p, hsa-miR-6887-3p
